microRNA set: Pou1f1
Species: Rattus norvegicus
Database: miEAA, TransmiR Transcription factors precursor

microRNAs (4):
- rno-mir-128-1
- rno-mir-1839
- rno-mir-3546
- rno-mir-499
